microRNA set: LARP6
Species: Homo sapiens
Database: miEAA, miRTarBase mature

microRNAs (1):
- hsa-miR-744-5p
